Organism: Homo sapiens
Source: ChEA3 tissue library, heart
Content: genes co-expressed with the factor in samples of this tissue

Co-expressed genes (300):
NKX2-2, RP11-1396O13.1, RP11-164H5.1, SFR1P1, RP11-556G22.1, HIGD1AP6, OR51J1, OR51M1, RP11-269G24.8, OR13H1, SNRPCP13, OR51B3P, ANKRD20A18P, AC104389.32, OR13D3P, IQCF5, OR51B6, ATP6V0E1P3, RP11-113A11.3, TMEM247, RP11-166N6.3, OR7E106P, RP11-397E7.2, RP11-655M14.4, RPS20P21,
FDPSP3, NPM1P41, RP11-59H1.1, GPRC6A, AC080125.1, MTCO1P4, RP11-12A20.11, NANOGNB, RP11-305E17.4, RP11-726G23.12, RP11-588H23.5, OR5AW1P, GLYATL1P1, AC104389.31, PROS2P, PNKDP1, RNASE9, CRCT1, RP1-34B20.19, RP11-494I9.1, H2AP, GLYATL1B, UGT2B26P, OR10W1, IGKV3OR2-268,
AC079781.7, RP11-686N4.1, RP11-107K17.2, HNRNPA1P45, AC073091.2, AC009541.1, RP11-403D15.1, CBX1P2, RP1-154J13.3, TRIM53BP, COX17P1, RP3-425C14.7, MCCD1P1, OR52U1P, ARL4AP1, RP11-33E24.3, CTB-152G17.5, OR51B2, NDUFS5P1, OR4C9P, RP11-698E18.1, HMGN1P24, MRPL35P1, UGT2B25P, RP11-351O2.2,
RP4-614C10.4, RP11-379B18.1, NOP56P2, RP1-212G6.4, RPL32P9, AC074338.4, RP1-91J24.1, TP53TG3GP, OR51K1P, VN1R37P, OR52H1, OR8B7P, RP11-69A21.2, RARRES2P3, RP11-265D20.1, TRAPPC2P4, ZNF736P10Y, DDX3P3, IGHJ2, OR10R2, ABCD1P4, OFD1P5Y, HMGB1P47, SEC63P2, LGALS16,
RP1-106C24.1, OR5AK1P, HMGB1P18, RP11-649E7.8, AC127391.3, DNAJA1P6, VN1R104P, LCE1E, LCE2C, GPATCH11P1, SLC4A1APP2, EXTL2P1, AC111200.7, SUB1P3, RPS27P22, AC087499.9, AC010240.3, AL121578.5, OR4C10P, AC083822.2, CRYZP2, RP11-349A22.2, RP11-146D12.6, RP11-327I22.3, USP9YP13,
FAM236A, CYP2G2P, CTC-260E6.12, AC013399.3, AC004980.8, RP11-328J14.2, SNRPEP9, ZNF705B, AC109815.2, TTTY25P, BANF2, RPL23AP36, RP11-578C11.2, RP11-365D9.1, RP11-1006G14.5, CTA-246H3.8, RP11-465I4.3, RETNLB, DNAJB8, OR2AT2P, RP11-95P9.1, OR56A1, OR56A7P, CTD-2299E8.1, VN1R78P,
MTND5P33, UBA52P5, RP11-353J17.3, RP11-268I9.1, RP11-576C12.1, RP11-293F5.8, OTOP3, OR10D1P, OR52D1, RP11-360D2.1, OR56A3, BTF3L4P1, NDUFB1P2, AC083855.5, RP11-402L1.12, RPS16P8, OR5AN2P, VDAC1P12, CH17-53B9.4, OR10J7P, NMNAT1P3, NIFKP3, AC007327.6, IQCF1, RP11-546B8.6,
FAM166AP3, RP11-513O17.1, KRT18P42, RP11-162A23.5, RPSAP65, YRDCP2, LL0XNC01-73E8.1, RP11-151G12.2, LSP1P2, RP11-359P18.6, RP11-569D9.5, RP11-846F4.10, MTND2P14, PRDX4P1, RP11-768G7.1, NXT1P1, TPM3P3, OR52B2, H2BC16P, HMGB1P29, MCIDAS, RP11-15E1.4, CTD-2158P22.4, RP13-383K5.4, HINT2P1,
RP13-93L13.2, AC006427.2, ZDHHC4P1, LORICRIN, RP11-459O16.7, RP11-139F4.2, OR2A25, LEMD1, AJ239318.1, CTB-23I7.1, RP11-109G23.1, RANP3, AC090960.1, QTRT1P1, RP11-526I8.2, OR7H2P, RP11-96L14.8, OR7E59P, RPSAP38, RP11-5P18.1, ENPP7P10, RP11-174F8.1, FAM149B1P1, RP11-20L24.1, AC096775.2,
HMGB3P30, HMGN2P9, RP11-91J3.1, OR7E145P, NXF4, RPL36P18, RP11-641A6.5, UGT1A8, FCF1P4, RP11-794C22.2, USF1P1, OR4A46P, CTD-2218K11.3, RP11-98H4.4, ZFYVE9P1, HMGN2P24, TRBV11-1, RP11-597A11.4, OR51I2, AC008694.3, LCE3D, RP11-308D16.1, RP11-569A2.2, RPL26P31, AC073150.6,
RP3-477M7.5, CWH43, TBCAP1, RP11-589M4.2, RP11-753E22.3, MIX23P3, RP11-185O21.1, CICP20, RP11-65E22.2, AC009474.1, OR13Z2P, RP11-325E5.4, RP11-472G23.3, KLK9, RP11-41L14.1, MTCYBP28, RP11-179A10.3, AC092106.2, AC005262.4, CTC-287O8.1, SPINK8, RP11-180P8.5, OR7E10P, OR1L4, OR1D5,
RP11-388E23.3, RP4-700A9.1, TAS2R39, PRYP6, YTHDF1P1, OR1P1, RP11-215A19.2, AC090453.1, RP11-109N23.5, RP11-221H10.2, AL008723.1, CEACAMP2, CTB-47B11.1, SERPINB13, OR3A5P, NXF2, GAPDHP54, RP11-425D10.1, OR8B1P, RP11-364P2.2, RP13-266I11.1, RP11-224O19.5, RP11-481L19.2, RP13-52K8.1, AC011999.1

Transcription factor: GCM2 (GCM transcription factor 2)
